Roaz
Homo sapiens, Harmonizome dataset MotifMap Predicted Transcription Factor Targets

zinc finger protein 423. The protein encoded by this gene is a nuclear protein that belongs to the family of Kruppel-like C2H2 zinc finger proteins. It functions as a DNA-binding transcription factor by using distinct zinc fingers in different signaling pathways. Thus, it is thought that this gene may have multiple roles in signal transduction during development. Mutations in this gene are associated with nephronophthisis-14 and Joubert syndrome-19. Alternatively spliced transcript variants encoding different isoforms have been found for this gene. [provided by RefSeq, Oct 2012] (NCBI Entrez Gene Database, 23090)

Set type: transcription factor
Association: target gene-transcription factor associations predicted using known transcription factor binding site motifs
Measurement: association by computational motif search

Genes (5):
ARFGEF2, EML1, MYL11, PLEKHA6, SDC2
